GO term: positive regulation of immature T cell proliferation in thymus
Species: Bos taurus
Database: Gene Ontology annotations
Description: Any process that activates or increases the frequency, rate or extent of immature T cell proliferation in the thymus.
Identifier: GO:0033092
Synonyms: positive regulation of thymic T cell proliferation; positive regulation of thymocyte cell proliferation; positive regulation of thymocyte proliferation
Parent terms: is a regulation of immature T cell proliferation in thymus; is a positive regulation of immature T cell proliferation
Regulates: positively regulates immature T cell proliferation in thymus
Aspect: biological process
Evidence codes: IBA biological aspect of ancestor; IEA electronic annotation

Genes annotated directly (4):
- IL1A (interleukin 1 alpha): involved in, IBA
- BMI1 (BMI1 proto-oncogene, polycomb ring finger): involved in, IEA
- SHH (sonic hedgehog signaling molecule): involved in, IEA
- IL1B (interleukin 1 beta): involved in, IBA
